# Biliary Tract Cancer

Organism: Homo sapiens
Source: DisGeNET, all sources
Class: Neoplastic Process

Score 0.3 or more (2):
ELF3 PRKACB

Score 0.1 to 0.3 (2):
- EGFR (epidermal growth factor receptor)
- ERBB2 (erb-b2 receptor tyrosine kinase 2)

Score below 0.1, mostly text-mined (163):
KRAS, PIK3CA, IDH1, PIK3CB, PIK3CD, PIK3CG, TP53, SMAD4, VEGFA, APEX1, CDKN2A, CTNNB1, IDH2, RRM1, STK11, AKT1, ALB, BRAF, RUNX3, CCK, CEACAM5, DCC, DCK, FGFR2, GABPA,
IL6, KDR, EPCAM, MGMT, MLH1, ABCC1, MSH2, SEPTIN2, NFE2L2, NOTCH1, MAP2K1, MAP2K7, PPFIBP2, ABCB6, SEPTIN6, UGT1A1, ABCG8, JAG1, AR, ATM, ATR, BMI1, BTC, DDR1, CCKAR,
CDA, CDH6, CDK2, CDKN1B, CDKN2B, CDO1, CETP, CEACAM3, CEACAM7, CLDN4, CTLA4, CYP2C19, CYP17A1, DMBT1, ERBB3, ERCC1, ESR1, F9, FABP5, FANCD2, FLT1, GAST, GAB1, GLI1, GSR,
HNF4A, HES1, IHH, IL2, INS, EIF6, KRT18, LRPAP1, MDK, MET, MMP7, MTAP, NEU1, NGF, NOTCH2, OXA1L, P2RY2, SERPINA5, PCNA, ABCB4, PITX2, PLOD2, PPARG, PSG2, TAS2R38,
PTCH1, PTEN, PTGS2, RET, CXCL12, SFRP2, SKP2, SOX9, STAT3, ADAM17, HNF1B, TERT, TGFB1, TGFBR2, XK, XRCC1, CCDC6, ARID1A, BAP1, CDK10, MBTPS1, SPHK1, PRC1, NEURL1, XPR1,
NOG, NHERF1, ABCG2, GDF15, APOBEC3B, KEAP1, NR1H4, PPARGC1A, COPS5, RASSF1, IKZF3, NLRP1, CRTC1, SMUG1, CD274, RMC1, MPC1, SLC28A3, MARCKSL1, WLS, GFM1, PPARGC1B, CRTC2, MIR140, MIR145,
MIR199A1, MIR199A2, MIR200A, MIR200B, MIR21, MIR222, MIR302C, MIR421, CD24, MIR1247, MIR6875, PANCR, H3P10

UMLS: C0750952
